chemorepellent activity (GO:0045499)
Rattus norvegicus, miEAA, GO Annotations indirect mature

microRNAs (1):
- rno-miR-125b-5p
